# positive regulation of Rac protein signal transduction

Organism: Rattus norvegicus
Source: Gene Ontology annotations
Aspect: biological process
Evidence codes: IBA biological aspect of ancestor; IEA electronic annotation; IMP mutant phenotype; ISO sequence orthology; ISS sequence or structural similarity

Any process that activates or increases the frequency, rate or extent of Rac protein signal transduction.

Genes annotated directly (5):
- Camk2d (calcium/calmodulin-dependent protein kinase II delta): involved in, IMP PMID:18385282
- Dynlt1 (dynein light chain Tctex-type 1): involved in, IMP PMID:15992542
- Kras (KRAS proto-oncogene, GTPase): acts upstream of or within, ISO
- Rasgrf1 (RAS protein-specific guanine nucleotide-releasing factor 1): involved in, ISO; ISS PMID:17135267
- Tns3 (tensin 3): acts upstream of or within, ISO | involved in, IBA

Genes annotated directly: involved in, ISO (13):
Pik3cb, Agrn, Arhgef2, Tek, Wnt5a, Rtn4, Crkl, Pik3cg, Fnta, Auts2, Musk, Src, Ccl19

Genes annotated directly: involved in, IEA; ISO (6):
- Lrp4 (LDL receptor related protein 4)
- Crk (CRK proto-oncogene, adaptor protein)
- Dok7 (docking protein 7)
- Lama1 (laminin subunit alpha 1)
- Ccr7 (C-C motif chemokine receptor 7)
- Dag1 (dystroglycan 1)

Identifier: GO:0035022
Synonyms: up regulation of Rac protein signal transduction; up-regulation of Rac protein signal transduction; upregulation of Rac protein signal transduction
Parent terms: is a regulation of Rac protein signal transduction; is a positive regulation of small GTPase mediated signal transduction
Regulates: positively regulates Rac protein signal transduction
